Set: HP_ATROPHIC_FUNDUS_LESION
Species: Homo sapiens
Database: MSigDB 2026.2.Hs, Human Phenotype Ontology
Description: Atrophic fundus lesion. Well-defined or diffused area or lesion of loss of normal retinal tissue; this is often illustrated by greyish discoloration of fundus and/or better visible choroidal vasculature on funduscopy. []
Exact source: HP:0001099

Members (5):
- C1QTNF5 (C1q and TNF related 5)
- GUCY2D (guanylate cyclase 2D, retinal)
- PCARE (photoreceptor cilium actin regulator)
- RP2 (RP2 activator of ARL3 GTPase)
- RPE65 (retinoid isomerohydrolase RPE65)
